Organism: Homo sapiens
Source: MSigDB 2026.2.Hs, WikiPathways

Members (17):
CCL2 CCL5 CD40 CD40LG ICAM1 IL1B PF4 SELE SELP SELPLG TGFB1 TGFB2 TGFB3 TLR2 TLR4 TLR7 VCAM1

Gene list: WP_PLATELET_MEDIATED_INTERACTIONS_WITH_VASCULAR_AND_CIRCULATING_CELLS
Platelet mediated interactions with vascular and circulating cells
Exact source: WP4462
